Organism: Homo sapiens
Source: Enrichr library PhenGenI Association 2021
Set type: genes mapped to variants associated with a trait
Resource: https://www.ncbi.nlm.nih.gov/gap/phegeni

Genes (18):
- LOC101929072
- MICA (MHC class I polypeptide-related sequence A)
- HLA-DQA1 (major histocompatibility complex, class II, DQ alpha 1)
- HLA-DQA2 (major histocompatibility complex, class II, DQ alpha 2)
- C2 (complement C2)
- TLL1 (tolloid like 1)
- GLB1 (galactosidase beta 1)
- CCR4 (C-C motif chemokine receptor 4)
- HLA-DQB1 (major histocompatibility complex, class II, DQ beta 1)
- MTCO3P1 (MT-CO3 pseudogene 1)
- KIF1B (kinesin family member 1B)
- HLA-DRB1 (major histocompatibility complex, class II, DR beta 1)
- EFCAB11 (EF-hand calcium binding domain 11)
- GRIK1 (glutamate ionotropic receptor kainate type subunit 1)
- FZD4 (frizzled class receptor 4)
- VEPH1 (ventricular zone expressed PH domain containing 1)
- OR7E2P (olfactory receptor family 7 subfamily E member 2 pseudogene)
- STAT4 (signal transducer and activator of transcription 4)

Set: Carcinoma, Hepatocellular
